ZNF143 (zinc finger protein 143) (part 1 of 9)
Homo sapiens, GTRD 20.06

Method: at least one ChIP-seq meta-cluster of the factor in the promoter, -1000 to +100 bp from the transcription start site

Bound genes (24262):
GOLM2, NUTM1, RNU7-96P, ENSG00000260223, CYP4F11, SEMA3B, BTD, RUSC1-AS1, SCG2, LOC100506444, ENSG00000257289, ENSG00000158169, NOC2LP1, BPGM, PDPK1, YJU2B, BX470209.1, LOC101927164, AC004908.2, WWC3, KPNA4P1, LPIN1, ENSG00000239203, HBS1L, SLC6A13,
PXMP2, SFMBT2, AC091179.1, BUB1B, EFNB2, KBTBD11-AS1, MT-TE, LINC02844, TACR1, RNU6-1292P, ENSG00000261427, SLC1A5, DRC3, ENTPD7, PTK2, LRRCC1, AC087388.1, CPA5, HPN, RNY3P11, LINC03015, RASGEF1B, NEURL2, AC015726.2, RPL23AP41,
ENSG00000234476, DNAJC18, COPS7B, IL12A, LOC124900453, RPL7P35, DEFA7P, NCK1-DT, KCNC3, DAB1-AS1, ING3, ZNF257, NUP188, PLK4, SNORD116-7, AP003354.2, KCTD11, ENSG00000255790, AC246785.3, ENSG00000270708, RNU6-503P, TIMM8B, SKA1, PMS2P3, TRAK2,
SPNS3, PTPRM, PMPCB, SYNE4, AACS, IQCH, SLC35D1, GFM1, VBP1, ENSG00000213174, NELFA, NPHP1, CLCN7, DGUOK-AS1, CASP4LP, LUC7L, TENT5C, ENSG00000283064, FTSJ3, ZBTB20-AS1, GRN, DAB1, MTO1, SH2B2, PCSK6-AS1,
ENSG00000259164, MCM5, SYN1, RPIA, DLG1-AS1, NKILA, KASH5, SLC19A3, LOC105374328, AC015802.1, ENSG00000255835, LINC01347, SLC26A4, AC114956.3, RTL9, MRPS16, STK32C, WNT4, CTC1, AL136982.7, DNM2, AL162258.2, GNB1, RNGTTP1, BRD1,
VSIG1, ENSG00000229886, PLXNA2, MCM6, CCDC121, ITGAL, AGPS, ENSG00000230157, SLC25A36, DENND2D, AL049747.1, POFUT3, TVP23CP1, RNU2-51P, KLHL17, CDK6-AS1, SIGLEC14, MIR4492, CFAP184, TET3, SNORA21, FKRP, S100A4, UBR3, UNC13A,
ATF7-NPFF, PDP1, CMTR1, MKS1, ENSG00000228481, ENSG00000243501, SLC30A5, B2M, ENSG00000186184, AC087893.2, AC022916.4, ODC1, SEC61G, RNF152, RHOT1, ENSG00000228318, LINC03014, ETS1, ADAR, AQP7, LETM1P1, AC131212.1, PTPN11, DDX4, DSCR4,
RNA5SP153, STIM2-AS1, AC005856.1, PORCN-DT, ZNF638, AL137127.1, SYNJ2BP, MIR216A, ZNF212, ZNF136, PCMT1, IGF2BP2, ENSG00000262633, AC093734.1, DENND1A, PPHLN1, ENSG00000230821, EPB41L2, ENSG00000235015, FRRS1, SEMA6B, ENSG00000174840, MASP1, MNX1, LAP3,
RPL23AP79, ENSG00000225328, PTPN22, DNASE1L1, GTPBP3, RRP15, SDK2, ENSG00000256100, ENSG00000204110, SIRPD, KRT42P, ATF3, PPM1D, AC025287.2, LOC124901582, PSAP, TVP23B, TXNRD2, ENSG00000217825, AC068473.5, CYFIP2, ENSG00000215223, LYRM9, SNRNP25, OXSM,
KLLN, AC005609.4, NRXN1, LOXL4, PITHD1, PNKP, SNRNP48, CUEDC2, ENSG00000237637, EBNA1BP2, PPTC7, ADCK5, IBTK, AEBP2, AC109462.1, SCUBE2, RTF1, AC124301.1, AC012508.1, SLCO6A1, DAP, LMBRD1, MIR548AU, LRRC8C-DT, DHX15,
FZD6, ENSG00000279063, MIR219A1, Z99774.1, LINC02371, ENSG00000254979, GLUD2, NTRK3, ENSG00000225264, ENSG00000265060, DAPK3, B3GALT5-AS1, WDR83, SHISA5, ENSG00000255073, AC079866.2, CYP1B1, BRD3, HOXB6, PITPNM2-AS1, MGAT5, LTBP1, GEMIN2, ENSG00000272383, LOC100506474,
CALR3, MFAP1, U2AF1L4, HSPA2-AS1, CHD1L, VTRNA2-1, ABCA4, ENSG00000233438, PPFIBP1, SLC12A5, TROAP, TMEM258, USP3, KRT18P44, MOV10, HSPA12A, BTBD1, AC009137.1, USP34-DT, PSMD7, ENSG00000264920, POLR1H, TCTA, ENSG00000227563, ENSG00000226284,
CCAR1, AL713851.2, PHF10, MRPL46, ENSG00000229140, ENSG00000162685, MICB, ZNF804B, LRP10, KLF4P1, COMMD9, ENSG00000229858, ENSG00000244676, MLLT3, SARM1, U47924.1, ENSG00000264443, ADRA1A, LINC02777, ENSG00000279708, ENSG00000230929, SNORA11B, MIMS2, ZAR1L, TRAJ41,
NXPE1, U2SURP-AS1, TMX2, PRMT5-DT, MIR4530, ENSG00000271216, AL359710.1, PNISR, GATA6, ENSG00000263627, TSC22D1, STAG2, LRRC51, FAM209A, NECAB3, TRIR, ST13, ZFP1, FAAH2, ENSG00000283142, AQR, ENSG00000119812, ZNF346, MTHFD2P7, ENSG00000279148,
ST8SIA6, AC091062.1, EIF3H, TSSK6, HSD17B7P2, MIR6892, AL359881.3, MIR6744, MXI1, ENSG00000279136, SLC12A9, ENSG00000258689, AP3M2, RAB2B, PRRC2B, LOC107985532, GNB1-DT, ZNF84, RAN, IGLV4-69, AP004609.3, AK2, CLSTN2, ENSG00000225762, TRD-AS1,
ENSG00000259827, ENSG00000230570, KCNH6, LYVE1, RNASEH1-DT, ENSG00000267184, SNX6, ADCY10, TM4SF1-AS1, PRH1, NADK, ASCC3, TAP1, SEC23A-AS1, ENSG00000236867, DDX39A, TMEM135, ENSG00000237887, AC034223.1, ENSG00000249755, SARDH, AC012186.2, RAB12, ZNF239, MUPP,
NFRKB, SSU72-AS1, IGHV3-35, TTBK2, TSC1, ENSG00000258653, RPL7P54, AL683813.1, PRPSAP1, EFNB1, ENSG00000226964, ITGA9, AKR7A2, TPRKB, ENSG00000196295, RN7SL60P, AL162727.1, HM13-IT1, CCT6P1, ENSG00000266520, MIR5581, NT5C2, ENSG00000230647, BBS1, RN7SL666P,
MIR3621, ENSG00000263620, FOXF1, AC004948.1, BTN3A3, F2R, MBP, GABARAPL2, ENSG00000233189, COL20A1, ZNF93, DNAAF1, AC009498.1, RTL3, HSDL1, TMPO, ENSG00000258658, COMMD3, ARPC3, Z94721.1, LINC01602, CENPS-CORT, CLGN, ENSG00000223403, ZNF517,
ENSG00000234678, ENSG00000267881, IGHMBP2, CSRP1, TPTEP1, FUBP1, FAM174B, RPS18, AC100871.2, DZIP1L, CAMSAP2, AL031773.1, ENSG00000233038, PRKG2, GK5, ENSG00000241607, HELZ, AL050403.2, FAM76A, PPIAP32, SMURF2, SYNDIG1, DACT3, AL160313.1, UBXN1,
RPN2, SLC12A4, BRWD3, TMSB15B, ABCF2, CHURC1, EPHA1, UBP1, SNCA, OTUD7B, ENSG00000228816, KCTD6, SPAG1, SHISAL2A, ENSG00000226016, SLC5A10, KMT2A, ZNF618, LY6G5C, AC108002.1, MTNAP1P1, AL035404.2, CTNND2, CANX, CHAF1A,
OPRL1, DLX4, SPATC1, DCLK3, LPGAT1-AS1, SLC26A8, TRBV5-7, WDR74, UVSSA, CRIM1, NFIA-AS1, KCTD14, KPNB1-DT, QKI, TRIP10, ESRRA, RNF31, AOC2, AC090948.1, TAL2, ENSG00000270443, STX2, ENSG00000259228, AC092675.2, WFDC13,
CCNH, ELL, Z93930.2, TMEM158, PATJ, SYPL2, DCAF6, ENSG00000248861, HOOK2, LINC00466, ENSG00000250247, PKMP3, MIR3925, RASGRF1, PSMD6-AS1, RFX1, ENSG00000249551, AL122035.2, ENSG00000256906, ENSG00000255292, WIZ, ENSG00000276576, LINC03034, ENSG00000224505, PKD2L2,
CLCN2, THAP5, TALDO1, AL034349.1, IGHVII-30-1, CNTNAP2-AS1, ENSG00000278928, MIR591, ATXN1, PPM1K-DT, CCR5AS, AC007349.1, SPMIP3, EIF2A, MIR4452, ENSG00000256128, MRRF, LOC101927822, S1PR1, PIGC, SDC4, QPCT, KIF20B, ACTR1A, ZMYM3,
ECT2, ZBTB22, KLHL9, C2CD2, MCMDC2, CYBRD1, RPL9, RPL10P7, TNNT2, TPM1, ECI1, WASL, ENSG00000224962, SPINT2, SAAL1, WDR31, COX10, PIGA, LINC00310, PGAP6, NOD2, TOM1, ENSG00000257800, SERPINA4, FCF1,
CYP3A4, AC069209.1, BEX3, SDHAF2, GDAP2, ENSG00000243494, AL008723.1, NECTIN1, DKK3, ENSG00000226580, BICRAL, ENSG00000228953, IGHVIII-76-1, DNAI7, RB1, TRPC4AP, RGMB, RPL10AP12, RIPPLY2, TSPAN17, NINJ2-AS1, WASF3, ENSG00000280032, LOC101927993, RIPOR3-AS1,
MIR633, APBA2, ENSG00000279475, C1orf35, SNU13, GHDC, ZC3H12D, LOC400036, IQGAP1, LINC00355, SCN3B, MAGEA1, FHIP1A, RNA5SP60, HOXA4, SLC25A23, ENSG00000249740, STX3, AC080188.1, SNX17, RN7SKP226, NDUFS6, LARP4, C17orf100, ENSG00000224078,
NDUFAF3, PTGES3, ATP8A2, SOCS7, WNT11, ST3GAL3, ENSG00000270798, GPR166P, AC099518.6, TUBB6, ENSG00000224933, SPRYD3, ERH, RMC1, PAK2, C14orf180, ENSG00000225238, EYA1, NDUFA6, TEDC2-AS1, MGC12916, TXNDC17, RPH3A, ENSG00000242262, MIER3,
ENSG00000231210, TRAPPC1, ENSG00000225864, CDK19, ERCC6L2-AS1, CFAP107, MBL3P, ENSG00000278681, DRC1, ZNF714, PTGES2-DT, CADM2, DDOST, LOC105372068, ZNF304, ENSG00000258825, AC004466.1, AC040934.1, RPS20P28, STAR, ENSG00000259786, RFK, CEP112, MIR638, PAK1,
ENSG00000278621, CDIP1, MIR212, NKAP, UCK1, NDUFB5, RDH11, ENSG00000266943, UBE2I-AS1, AL049795.2, FAHD2A, LINC01914, LCORL, POGLUT2, ENSG00000224604, LINC01511, ZNF442, EIF4H, CYP4A11, AP1G1, MIR449C, ZNF652, PLEKHA4, HFM1, EHMT2,
SVOPL, ID2-AS1, BNIP3L, ENSG00000214178, RN7SKP168, AC126696.1, RPL23P8, TUBB8P2, AL691482.3, RNF186, INSR, CAMK4, TMC5, FCGR3A, ENSG00000259316, AC067969.2, LYRM1, ENSG00000217718, HELB, TRPV6, ACIN1, DHX58, OGFR, BCL3, AP005264.1,
GCGR, ERRFI1, ENSG00000273049, LOC124901507, YY1AP1, SLC35E4, TAMM41, AC013731.1, MIR132, AP001439.1, AFF4, PDE4C, RNF139, SV2A, LINC00941, AC079305.1, RAB3IP-DT, GOLGA7B-DT, RPL3P9, LOC124906380, GSK3B-DT, RNU6-1055P, UACA, CERS6-AS1, TMEM208,
POR, RABGAP1L-AS1, WNT5A, ENSG00000261348, WHAMM, SIRT3, AL450468.2, SOCS4, SLC7A7, USP47, PSD, ENSG00000253869, ENSG00000229658, PRXL2A, HSP90AA1, LINC01623, YES1, PPIL4, DPYS, LOC124900501, CFAP210, MIR4435-2HG, RASGRP3, CLDN14, FMOD,
ENSG00000215006, PITPNA, MORF4L1, AC018695.2, ARMH4, ENSG00000124224, SLX9, RNU7-61P, DCAF12L2, LINC02412, PPM1E, IGLV11-55, CHFR, ENSG00000274562, UTRN, AQP4, GALNT11, ZNF385C, GYS1, ENSG00000271749, ENSG00000257664, SUGT1P4-STRA6LP-CCDC180, INTS12, NEK3, ENSG00000234177,
DTX3L, MIR335, RPS18P2, UCP2, TNPO1, AL662844.4, GADL1, ZNF562, ABCA15P, NUP88, PTHLH, TMCO4, LOC105371430, CAPN1-AS1, ENSG00000253669, GSDMA, CD74, AC020922.4, PPP2CB, RIN2, CCDC63, AC134043.2, GCSAM, ENSG00000277311, ZNF566,
BEND3, ENSG00000266302, AC106795.3, ERBB4, NRG3, AMIGO3, ANKRD18B, GGA1, ARHGAP27, CNOT2, SPATA17, SCG3, KCNK4-CATSPERZ, CRISPLD1, LURAP1L, FERRY3, LOC124901051, MACROD2, IL13, SPMAP2L, CD300LB, MTNR1B, H2BC7, SPATS2L, NONO,
AC104564.4, AC008632.1, ZMYND19, SLFNL1, FBXL19, PLCL2, KDM3B, MTND3P25, ZNF747, AC073575.1, ZBTB7B, C1QC, RNA5SP181, TRCR1, ENSG00000244301, SUB1, AC008280.3, GFPT2, DOCK6, DUSP12, ENSG00000183239, BRINP3, RBFOX1, CUL7, FGF8,
GSTM5, RPL37P19, LBR, AC068389.1, MAB21L4, TPPP, ENSG00000266101, NFIC, ENSG00000259161, SNORD1B, TRAP1, CSRNP3, XRRA1, TGFBRAP1, CRIPTO3, CEP70, AC137579.1, AC010973.2, PAPSS2, MIR4643, PTGER2, ELP1, ENSG00000254779, HLCS, LAMA3,
NPIPB2, AP4S1, KIZ, RACGAP1, MYBPC2, METTL21EP, SMG1P1, ELL2P2, PARN, NUDT9, AC021860.1, NPBWR1, FAM25EP, MRPS6, HILPDA-AS1, LINC03102, ADAMTS16, ENSG00000239792, ZNF75D, KIAA1191P1, GHRL, FAM222A, BTN2A3P, PLEKHG2, HOXA11-AS,
IKBIP, ENSG00000223620, VPS9D1, AC074050.2, ESRP2, SULF1, NKRF, AL139142.1, CETN3, LAMA1, MSRB3, CLP1, CGREF1, ERLIN1, LNCMB2, ENSG00000260430, LOC375196, ERO1B, PYCARD, PHB2, ENSG00000237301, ASS1, LINC02539, ZNF843, EIF2S3,
ERV3-1, PRICKLE3, PENK-AS1, CDC25A, BID, ENSG00000228056, SEZ6L, CARM1, OPTC, FLCN, NYAP1, RAB35, PJVK, ENSG00000260007, LRMDA, TMEM123, LY6D, PTPN14, C1QL3, MAPKAPK5, SVIL, ATP6V0E2, RPL36AP46, TMPRSS13, LINC00898,
CFAP61, PLA2G2E, TMEM183AP6, VMA21, TTC14, ARHGAP29, EVI5L, PUM2, RNF150, CDH4-AS2, KRT9, ENSG00000225173, TBCEL, TMEM200B, ZNF24, DDHD1-DT, AL161756.1, NOP56, AC124067.1, LGI3, PRPH, AC092171.4, PSMD8, MCAM, CD99P1,
ENSG00000283411, OGDH, LINC02576, RNU7-110P, AC010632.1, SLC25A33, AC005520.5, TAB2, ENSG00000249068, ZNF490, SNORA71E, DAND5, PDLIM2, RNU6-1272P, LINC03048, MAST1, ENSG00000227482, AOAH, JAG1, HDAC8, RN7SL846P, ENSG00000251520, THBS1, ENSG00000281501, LOC101929494,
SLC38A4, ENSG00000266013, DIABLO, SNHG11, DNAH8, ENSG00000234445, ENSG00000283602, CBLN3, RHNO1, MTG2, GLUL, LINC02841, AL138995.1, AC009133.4, TTLL12, TRAV40, MED14, TMT1B, KNSTRN, AC080013.4, ZNF708, KCTD21, ENSG00000199831, ENSG00000238058, WNT6,
AL096828.3, AMT, SASH1, RPS7, AC005580.1, BHLHE40-AS1, AL109933.1, TXN, ATP5F1B, FIG4, LRRC14, RCN1, ARHGAP42, ENSG00000271849, OBSL1, ENSG00000145979, GNLY, PPP1R2C, DOLPP1, CLTB, PHB1P4, RPL7P39, LINC01690, ENSG00000228404, SYDE1,
TTC33, CIB3, IGHV7-34-1, MAP7D2, LOC105370764, DDX60L, LOC101928450, UHMK1, ZNF800, EEF2, LAMTOR5, ENSG00000270332, TUBAP6, MT-ATP6, MMADHC-DT, MT1JP, ASPRV1, STAU1, AL591845.1, ZNF613, ENSG00000226942, TMEM78, ENSG00000240429, IPO4, RPRML,
ENSG00000259349, ENSG00000250238, ENSG00000227379, FRMPD4, SHCBP1, LINC01169, ENSG00000260018, CAST, LSM3, FLJ30679, UTP14A, ACTR3C, CES3, RXFP4, LOC124900442, PKHD1L1, HILPDA, PTPRN, USP27X-DT, C1QTNF7, ENSG00000235354, AC243960.3, YTHDC2, AC092132.1, AL158847.1,
ENSG00000263798, LINC00922, LCA5, AC073508.3, UEVLD, GRAMD4, TAF2, PACRGL, AC105415.1, AUTS2, ABCC4, ZBTB14, STK38L, BLOC1S1, HYI, ZNF487, ENSG00000244361, SEC24A, FLJ33534, ENSG00000258332, INHBB, RRP9, SPMIP6, CIRSR, STRBP,
MAPK1, RAB17-DT, FAM221B, MYCBP2, GNAS, GSTK1, AC110769.2, AC053503.5, RPS27L, DHDH, COX6CP7, ENSG00000260103, ENSG00000239828, SCARNA17, NFATC2IP, NEK1, SMUG1-AS1, PARL, KRT18P5, ENSG00000246263, TRPM7, ENSG00000223725, OSMR, SLC9B2, NSUN7,
ENSG00000261717, IDH2, SLC12A1, ENSG00000235910, YAF2, UBFD1, QDPR, POLR3G, AC022431.1, RN7SKP216, PDZD2, SPIN3, RN7SL635P, RPS11P2, PYCR3, LIMS2, H4C1, HLTF-AS1, ANKRD34C-AS1, ENSG00000244036, CCK, POGZ, AL031123.2, SOX8, LOC124900379,
YWHAB, ARMCX5-GPRASP2, IKBKB-DT, TTF2, AC090826.2, LINC00500, TOGARAM2, SND1, GRHL2-DT, ETAA1, CBLN2, GPX6, RAE1, PPIAP30, ENSG00000248208, ENSG00000226840, TMF1, ZDHHC24, ENSG00000228674, ATP5MG, BTNL12P, ENSG00000230992, ENSG00000279744, TPMT, MIR3686,
PCOLCE, CCNP, MSRB2, TBPL1, CEP170, COL25A1-DT, NCKAP5L, TRMT11, ENSG00000270839, LOC101929270, REV1, MARCHF4, ENSG00000283251, EYA3, AC106798.1, KRT73, ICE2, ZBTB42, NWD1, ENSG00000253105, PYROXD1, PGLS-DT, KXD1, AC010487.3, SLC44A1,
MINK1, RC3H1, ALG11, ANKRD52, AL121928.1, NXPH3, GPR176, RNU4-28P, CDHR2, KCTD3, CCNY, RNU6-1057P, TRIM28, GYG2, CCT6B, NDUFA7, MUC12, RPL32, RN7SKP155, AVPI1, ENSG00000275406, KCNQ5, RPS2P57, NOS1AP, LYSET,
TRIM37, THBS3, DENND5B, MYH10, VKORC1, SLC25A39P2, ENSG00000203761, CORO7-PAM16, MCTP1, AMDHD1, RN7SL523P, ENSG00000259669, DCLRE1B, LINC03098, AC110716.1, ENSG00000271150, ZC3H12C, ENSG00000233672, ENSG00000257488, SCN4B, AL451069.2, ACTG1P25, SLC6A14, AC092653.1, C1QL1,
MKRN2, ADCY2, ESS2, ENSG00000227803, SCN5A, RB1-DT, IL33, UMPS, AC022596.2, MIR6765, CEACAM3, SH2D3C, TM4SF4, LOC102723305, MIR3170, LMO2, NR1I3, ENSG00000255568, CEROX1, QRICH2, PLPPR2, JOSD2, LCN1, ENSG00000233352, PIN4,
LOC100967223, RABL2B, RNU6-444P, KLHDC2, MIR4674, KRT79, TAFAZZIN, NIPSNAP3B, MYO5A, ENSG00000281162, TRAF7, ENSG00000249216, TM6SF1, ZNF582, MEA1, AC005544.2, TSPAN2, MXD3, PPP1CB, ENSG00000270876, SF3A1, MRPL4, VPS11, AC021188.1, SBDSP1,
AGR2, SEPTIN8, TNFRSF9, POLQ, SEPTIN1, CKAP2L, ZFR2, RHBG, PPIAP63, FIMP1, DUSP18, CABLES1, OTULIN-DT, ENSG00000238287, CAPN10-DT, RBM11, SNORD33, RPSAP25, AL353052.1, USP24, LINC02067, IQCC, IFT70B, GPHRA, SLC38A4-AS1,
LINC02909, LOC124905170, SMG9, ENSG00000234174, MTPN, STAG3L4, PATL1, AC106799.1, ENSG00000244300, ENSG00000248993, AC108125.1, SHISA2, UBB, ENSG00000211808, ZNF678, ENSG00000272888, SMIM5, LINC01739, AGBL4, IGHV1-67, C14orf93, AL136304.1, RIIAD1, CLPX, COXFA4,
ENSG00000217004, SPAG16, AC003092.1, CLEC3B, AKT2, MT3, USP7, AMPH, DQX1, PLEKHA6, TMED7, RPAP1, TMEM109-DT, RILP, EN2-DT, PARP2, FLNC-AS1, AKAP5, AC003043.1, SLC15A3, NHLRC3, RNU6-433P, MEF2C-AS1, APOBEC3H, RNA5SP296,
LGR4, GFRA3, SERINC5, IGF2, FRA10AC1, AFF4-DT, SOD1, LINC00940, PPM1M, ENSG00000270378, AP000915.1, TMEM130, MLF2, ONECUT1, AC058791.1, Z99943.1, CLN8-AS1, GAPDHP16, CFLAR, MAP1B, AC007785.1, LINC01163, HNMT, TBCCD1, AC096677.2,
DDX25, VIRMA-DT, CPSF6, FSHR, GAB1, AL360268.1, ADCY7, DGUOK, RANBP2, TRIM39, TCN2, SFTPC, LRRC37A3, NPAT, ENSG00000225642, APP-DT, ENSG00000277327, AP003718.1, MPDZ, RTN4, RPS29P19, CCL16, MIR4300HG, ENSG00000253390, AL158211.3,
PSMD6, LOC101929662, DDX46, ST7L, TSPAN18, IKZF5, DACT1, TPRKBP1, GSTCD, LOC100421116, ENSG00000264187, FMC1, ENSG00000214559, PDSS1, ENSG00000272772, LIPG, NDUFA11, CLDN16, SYF2, PDZRN3, AC127029.2, COA7, ASAH2B, WFDC2, ZNF25-DT,
ENSG00000258748, TMEM256, MAP3K9, SLC5A5, AL451064.1, DAXX, FAR1, AC106791.2, ENSG00000237922, TRIM59, SRP14, ZKSCAN5, DDR1, ENSG00000229367, PSENEN, RUSF1, LINC01260, SLC16A14, SPEF2, MAN2C1, ATP6AP1-DT, SH2D7, AKAP7, RAPGEF5, MYH16,
VSTM5, ENSG00000274874, CIAO2AP1, MEI1, ACP2, MNAT1, IL13RA2, PRSS12, LOC124907760, HASPIN, PIGG, SIRT5, SNORA24B, LIX1L, B3GALNT1, OR2N1P, CEPT1, TXNDC16, PPP1R36, AC002128.2, HSPB1, ELOVL5, VDR, DEPDC1B, FOSL1,
GM2A, DYRK3-AS1, ENSG00000259315, SOX2, RAB11B, KCTD20, RBAK, RNU6-1013P, MYL12-AS1, ENSG00000228432, NCF4-AS1, RARG, RFX5, KRT18P55, PLEKHA5, ENSG00000278914, FBXL16, AC009229.2, GATA3-AS1, TTC23, RASL11A, ENSG00000237438, SLC1A7, MARK3, ELAPOR2,
RPS29P26, ENSG00000271793, RNVU1-19, BNC1, MAGIX, AC091965.4, RABEPK, AL139424.1, HBM, AC026950.2, MAP3K7, ARPC1A, ENSG00000237008, DNM1, CWC15, PLA2G4D, LOC102546299, ANKRA2, AF131215.2, ENSG00000277324, SLC67A2, SLC25A22, RFWD3, FBXW9, ENTPD6,
LINC01586, MED25, ENSG00000234477, CELF4, LOC101929053, TMEM147-AS1, UNC5CL, TSEN34, SP5, AC116348.3, PRKRA, RALGDS, P4HB, AC093904.4, NRP2, AC023389.1, CDAN1, HLA-DMB, PCDH15, ENSG00000275359, TMED7-TICAM2, AL589843.1, FGFR4, JOSD1, PFDN1,
AL132642.1, TUBB4BP2, HDDC2, CAB39L, MTHFS, PDE2A-AS1, LINC01404, RNU6-648P, TTC9, LINC02615, CCDC180, MAPK8IP1, STX18, SETD1B, CBFA2T3, PGAM2, C2orf48, AC016738.1, MBTPS1, ENSG00000229931, IMMP1L, PHF21B, DEGS1, PPP1R37, ADGRV1,
LINC02236, TTK, FBXO43, DNAJC8, EIF2AK3-DT, RPL18AP4, GALNT3, PLA2G4E-AS1, ZNF32, LCK, KIF21A, COL5A3, MYC, TWSG1-DT, PFKFB2, HMGN3, ENSG00000283352, IL12RB1, TYMP, AC005013.1, ANKRD23, ZNF527, ENSG00000128438, DNAL1, DUSP5,
FZD4-DT, CCDC142, GUSBP2, CITED4, AC025754.1, ENSG00000234274, RING1, MTMR7, BRD9P1, ANKRD24, OPN1SW, ENSG00000228350, ENSG00000230243, DEAF1, AC117500.3, ERP27, RFX4, RNY1P3, DIRC3, RNU7-1, ENSG00000276496, PPP1R10P1, TRMT112P2, ENSG00000249079, OR2Y1,
GUF1, MIEF2, HMCES, UBXN2A, TIMM23B, SFTA2, RAB4B, AC068594.1, ENSG00000175170, AL450344.3, USP7P1, PPP2R2A, ZNF559, PLTP, LOC100996660, RPLP2, ENSG00000232354, ENSG00000213262, AC092431.1, ATG10, EXOC1L, LOC107985126, AC084824.3, PI4KB, UGGT1,
SNORD49A, NICN1, AC140725.1, ARHGEF10L, AC016405.1, GP6, ENSG00000241622, CYCS, NET1, FNTA, RPL36P10, ADAM15, EPS8L2, MMP7, ENSG00000215838, PKN2, AL121929.1, RPS15AP5, S1PR5, VESTAR, MIR4314, NIFKP6, RBBP8-AS1, RN7SKP197, CHEK2,
CLDN2, ASPSCR1, CPA4, DLX1, MIR34AHG, STXBP5, EXOSC7, BIN1, CPZ, ENSG00000228340, TMEM126A, OOEP, MIR181A2HG, HNRNPLL, MUCL3, KCNE3, FADD, ENSG00000254275, ENSG00000272438, LASP1, POLR2J3-UPK3BL2, EEFSEC, ENSG00000182257, LOC102723708, ANKRD33B,
USF3, LINC03009, RN7SKP100, MYL4, RMRP, AC025437.1, MTCH1, LOC107985020, ALCAM, ENSG00000226945, ZNF395, BMAL2, AC019254.1, TIMM13, PCED1A, RN7SL390P, ENSG00000255085, RPS10, LOC391674, MIR6830, RHOXF1P2, MYBBP1A, ZNF568, NOS3, MIR6068,
MARS2, DYNLT3, TNKS2-DT, ZSWIM1, AC078889.1, DNM1P47, LYPLA2, KIF20A, SLC16A1, CCNA1, CD320, KAT2A, RAP1GDS1, ENSG00000264245, ENSG00000165121, F10, ENSG00000240535, WWC2, RECQL, VIL1, ENSG00000279549, SMIM19, DLL1, ENSG00000229947, LCE2D,
TARID, CACNA1H, PNPLA3, CCL23, PRICKLE2-DT, MTCYBP17, AC022113.1, CCDC85B, NETO2, AC074286.1, MIPEPP3, AC005520.3, GPIHBP1, TNFRSF4, ENSG00000182351, CAMK2G, ZSCAN29, AC018690.1, CCDC22, UBE3C, ENSG00000248121, TMEM121B, CD70, SNORA77B, ENSG00000279971,
MSRA, CALCA, GAPDHS, LIG1, ARMC1, ENSG00000267395, RBCK1, AC098614.1, AC136475.5, SMAP1, AC103952.1, ATP6V1H, CCDC93, MRPS24, LINC02128, ENSG00000169084, C14orf119, AC005899.3, TRIM24, ELF2, C8G, S100P, LOC124907890, NVL, ENSG00000227468,
AC008734.2, ARMC2, ENSG00000239911, RNU6-169P, PPP6C, LTC4S, SIKE1, AZIN1, ENSG00000279602, SLC7A11-AS1, MAFF, ENSG00000264860, RGS14, KMT5A, PLPP4, ASIP, CPB2-AS1, LONP2, AC011815.2, RNU1-139P, TLE4, NDEL1, LINC00933, ARID2, H2AC14,
THEM5, HCG27, GAST, TRIM41, RPL37AP6, NR2C2, YBEY, IPO7, AC245140.1, PFDN4P1, KIF15, ENSG00000237606, ATP1A1, ENSG00000240271, RPS6KA2, PTPRS, AL118522.1, ENSG00000251161, POP7, CASP1, SACK1E, ILKAP, AC022884.1, CIDEC, AL391988.1,
MIR652, MIR3195, ENSG00000261071, SH2D1B, ENSG00000255145, ARHGEF2-AS2, ENSG00000214301, FBXW11, CEP126, CRYAB, PUS10, SLC24A1, PLEKHM3, SNORA63, USP43, AC008760.2, ENSG00000254450, SELENOF, ZFP62, ENSG00000235892, CCDC83, NSUN2, PDIA3, VDAC3, RHOF,
AC022154.1, MRPL43, C6, RCE1, ZNF100, INTS9, SLC5A2, CHRM3-AS2, LBX1-AS1, MIR4273, PLB1, LOC105371789, LINC00112, PSMA6, BGLAP, PGLYRP2, UGT1A9, CYP26B1, KRT7-AS, RNASEH2C, BMERB1, NOP2, ENSG00000251535, IQCJ, SDC2,
IL23R, PCDHGB2, ESCO2, SNORD115-3, PRAF2, SKAP1, AKR1A1, BMF, FAM193B, BX322557.1, CENATAC, ZNF780B, ZNF599, AP5S1, ENSG00000229928, ENSG00000257303, B4GALT4, AC092944.1, ERICH1, RNU4-73P, TIMM29, DYNC2LI1, AEBP1, GLDN, OGFRL1,
CCDC172, HSD17B12, AXL, MTHFD1L, SMIM20, LRRC15, TAS2R6P, RASSF6, PAIP2B, ENSG00000241965, ZC3HAV1, ENSG00000280186, ENSG00000259474, SLC25A25, KRABD5, ZNF337, BLK, TNFRSF14, RN7SL564P, SFSWAP, CDYL2, ENSG00000277957, DYNC1LI1, ENSG00000259450, VWCE,
ENSG00000278334, USP25, PPP1R10, EIF2B3, KRTAP10-7, ENSG00000228918, AC010183.1, FEN1, ARL6IP4, ZFP41, EDIL3-DT, TFPI2, RPL15P13, AP001363.2, HEY2-AS1, ENSG00000235847, BCR, AC124861.1, METTL6, DOCK7-DT, KSR2, UBE2E1, SERTAD3-AS1, UBA6-DT, UBQLN1,
FSTL3, LRRC58, SHH, ZNF236, ENSG00000267980, TMEM178B, TRAF2, ENSG00000269580, ZNF786, FABP5P3, SASH3, NOB1, LRRC40, FUBP3, GRAP2, TLX1NB, MNT, ABRAXAS2, H4C4, STRA6, DNAL4, AC091053.1, NEURL1-AS1, AC010745.3, ENSG00000273658,
ZNF700, ENSG00000230918, AVPR1A, MSGN1, S100A6, PLAGL2, ZNF148, RNU6-550P, LOC124901524, LINC01791, AL357673.2, TSPAN9, WNK1, ERCC2, H2BC4, CIBAR2, NAE1, HMGB1, AC073046.1, MIR6070, MIR605, ADAMTS3, WASHC3, LOC124902629, LINC02321,
ENSG00000255318, ZNF667-AS1, SBF2, ENSG00000270512, HSF2, FGD1, HAPLN2, SLC6A5, RPF1, NPPB, ENSG00000279829, IL11, SLC6A16, TAPBPL, ENSG00000253666, OTUD6B, ARHGAP31, POLM, ENSG00000258668, MT2A, ATP7B, ZNF792, ENSG00000230091, PPP1R14B, AC098850.2,
ENSG00000272662, OTUD5, B3GALT1-AS1, NAPA, MIR4669, AC009163.7, ENSG00000269588, ENSG00000225807, TPGS2, NAGPA, TNFSF8, PSMD12, YTHDF1, DOK7, MIR548J, POC5, LEMD1-DT, SUCO, MT1A, ENSG00000280675, LINC02843, MSANTD4, SEPTIN9-DT, LINC02716, ENSG00000283525,
RNU6-823P, RRP36, LARP1, ENSG00000273734, PTBP3, HEMK1, LOC105373496, MORC4, CD300LG, CD40, NDUFS8, RNU6-1089P, FBXO34-AS1, RNVU1-31, ZCCHC14, ENSG00000267422, RPS14P6, SORCS1, FAM25A, LTB4R2, DPH7, ENSG00000274769, NDUFB8, OR2M2, POLL,
SLC25A6P6, RN7SL153P, ENSG00000235189, RALBP1, GLI1, ENSG00000283451, QTRT1P1, BISPR, ENSG00000250407, BKGD, ENSG00000265853, RBM15, ENSG00000258411, TXNL4B, TBR1, NCKAP1L, MIR3661, ENSG00000253553, HMHB1, SSB, KIFBP, AL139824.1, RPLP0P3, COX7C, LOC124900372,
AL512288.1, ORC2, TGOLN2, STAM-DT, RSL24D1, KDELR2, YLPM1, AC011510.1, EPCAM, ENSG00000272081, PCSK9, RNA5SP493, MRPL54, ENSG00000233216, ENSG00000146147, RRP8, OSBPL8, SP6, R3HDM2-DT, HSD11B2, SLC27A1, ENSG00000228015, LRBA, CLN8, PCDH8,
TOR4A, MGRN1, HSPA2, AP3B1, DNAJC9-AS1, DNAJA2, PRDM6, SLC75A1, COX16, PTCD2, ENSG00000218748, PRDM6-AS1, UBE4A, ENSG00000237522, MAPDA, CREBZF, TMBIM1, AL512444.1, AC139491.3, C5orf46, DNAJC30, FBXO6, NYAP2, MYEOV, ENSG00000253258,
AC243654.1, YPEL2, EMC3, MIR199B, TRIM46, LOC100420116, ENSG00000255992, ENSG00000279113, ATG4A, NUP85, ENSG00000279641, SLC46A2, ENSG00000133961, RPS3, CYP27B1, PDXDC2P-NPIPB14P, PAICS, NDUFAB1, UBL4A, ENSG00000274605, LTV1, LSM2, KDM5B, EFCAB6, GPR37L1,
RNA5SP45, C7orf57, LINC02727, AC021713.1, RALYL, ENSG00000278942, LRRC52-AS1, ENSG00000230428, ENSG00000234699, RNF14, JAML, ABCC1, CFAP65-AS1, KDM7A-DT, ZNF513, HK2, RNF138, THUMPD3, TFAP4, LINC02107, LY6S-AS1, ABCA8, DDX39B, UPK1A, AL499627.1,
LINC01787, SNRPA1, YWHAG, NOPCHAP1, ENSG00000271938, TRAFD1, ZFP91, PRDM15, AL353708.3, STXBP5L, KLHL35, UPP1, ENSG00000229407, AL353771.1, MKNK1, AL157813.1, ENSG00000225126, ENSG00000249209, AL023693.1, ARF6, NR4A1, ENSG00000234690, CELP, NXN, SPEN,
KRTAP25-1, LINC02323, MIR9500, QSOX1, EBF1, AC016876.3, ENSG00000281656, TMEM191A, LOC124904769, EIPR1, LOC391092, PLCL1, MPHOSPH10, ENSG00000213608, AC106028.2, ENSG00000271484, PRSS46P, MSX1, ENSG00000230565, EMB, ENSG00000254442, RPL32P32, RPL7AP40, RN7SL497P, PIGK,
C1orf50-AS1, NCK1, EFHB, E2F8, MGLL, ENSG00000231276, RNU6-2, AC023481.1, RNU4-55P, LOC124900792, AC024267.6, GNG4, AL592464.1, RPS6KA6, AIF1, HYAL3, ROBO3, ENSG00000223715, PPP4R3B, GLRX2, ATP6V0E2-AS1, AC027288.1, RBM12B-DT, H2AC11, GRM7,
ENSG00000272281, SEPTIN7P9, RPL7P3, ATP2B4, MIR3622B, ENSG00000283263, AC025280.1, CLDN14-AS1, OLA1P2, ENSG00000283430, ARL2-SNX15, ZNF280C, ENSG00000228089, NPHP3-ACAD11, ENSG00000228081, MIR9-3HG, ENSG00000265799, DAPK1, RNU6-16P, LINC02473, ENSG00000279212, IMMP2L, PABPC1L, TG, ENSG00000276302,
METTL5, PHF2, EEIG1, ELOB, GRHPR, ATP5MFP1, RCOR2, RNU6-947P, ENSG00000227383, SIK3, DDX18, ZNF221, PSKH2, RPS28, POPDC1-AS1, ERGIC2, P2RX2, CLN6, CFL2, AL133346.1, LMX1A, ENSG00000237874, SIGIRR, SNORD1C, TUBB2B,
AC231533.1, DMAC2, ANKS1B, AC087392.5, APOO, ASAP2, CCDC89, ADCYAP1R1, LRRC42, SMARCAD1, IGHV3-75, CHMP1A, ENPP5, GID8, ENSG00000274864, Z98884.1, SLC4A8-AS1, CUL1, STK33, CDC37, TIPE2, EPHX1, CCDC28A-AS1, TM9SF3, PRICKLE2-AS1,
DDX5P1, PRPH2, ENSG00000250655, KDM5A, Z97653.1, MRPL34, ZNF787, KRT18, ENSG00000282827, MIR17HG, ATP8B1-AS1, ZKSCAN2-DT, SNHG19, SSX2IP, AC106873.1, SLC4A7, HMG20B, SLC39A4, SMURF1, ENSG00000271779, LARGE1-AS1, LOC101927708, NFYC, SLC8A2, ZFAND2B,
ENSG00000233183, DUSP3, ARMC9, AL161640.1, TDH-AS1, GLOD5, ANGPTL6, ELP2, HIC1, NDUFAF8, TFPI, NRDE2, DTYMK, ENSG00000234076, FAM131B, PLBD1-AS1, LSM6, COG1, ENSG00000258752, JPT1, CRTAP, LINC02532, TM4SF1, AC016257.1, ENSG00000240804,
GK, EXTL3, TIMM17B, TMEM164, PI4KA, PRIM2, NFKB2, AL391421.1, LINC01600, NUDT3, C5AR1, SNF8, DIAPH1, ENSG00000232983, ZHX1-C8orf76, TESMIN, ENSG00000170919, ENSG00000270354, AL353689.2, IGLV3-19, WDR11, ZNF85, LINC02068, ENSG00000225981, PBX1,
TOP1MT, PARAIL, ENSG00000280229, RBM27-POU4F3, AC008750.5, ENSG00000254170, TTI1, CFAP58, SRRM5, ENSG00000263917, ENSG00000156273, AGFG1, AC016831.5, SERPINE1, LINC02029, ZNF436, NUP93, SH3GLB1, SPIDR, EED, MIR1203, ZNF252P-AS1, PRCD, ADGRA2, HIF1A,
ENSG00000214821, RPL22L1, GVQW3, ZNF528-AS1, CUX2, LTBP4, MARCHF11, WDR35-DT, MIR4270, MRPL9, ZNF830, ENSG00000250517, RPL5, TMEM41A, AQP5-AS1, SMIM30, NR3C1, PARD3B, TRIB3, TRAV27, TRAF3IP3, DICER1-AS1, ENSG00000233974, SMYD5, ENSG00000235665,
ENSG00000183586, TUBAP4, HINFP, SGCZ, DHRS4L1, ENSG00000224896, ZNF146, XRCC5, CYTH3, POLR3H, SUGP1, AL359397.1, GSX1, LOC124902013, ENSG00000280054, SLC16A7, LINC02404, C9, FLVCR1-DT, SNORD48, RBM12, XKR9, PPP2R2D, ENSG00000255109, ENSG00000268267,
ENSG00000237073, SPIN4, ENSG00000233818, XG, SESN2, SH3TC2, PRPF6, EPPK1, AC025048.1, MIR4466, USP38-DT, RPL23AP39, ENSG00000259053, LBX2-AS1, SUV39H2, ENSG00000248926, ZMAT2, ARL13B, ENSG00000260549, FAM3A, EFCAB6-DT, RNF138P2, IFT20, SCNN1A, ENSG00000283196,
PPCDC, ZXDC, STRAP, AL390774.2, LINC01584, AAMDC, SEPTIN7P2, ENSG00000253455, RNF20, CHM, ENSG00000225046, SNX19, CSRNP2, MOCS1, ENSG00000251644, RN7SL216P, HNF4G, AC012508.2, PIGB, ENSG00000214796, ZNF585A, SKA3, LOC124902062, ENSG00000279174, ANTKMT,
SIGLEC5, ENSG00000259380, POMK, PPM1N, AC243571.2, MDH1, ARSJ, ENSG00000248587, C10orf95-AS1, AC133919.1, TRMT1, BBX, ENSG00000204422, ENSG00000236636, TTLL2, CSTF3, MT-TD, FAM86JP, SLC45A4-AS1, RPL23AP66, DUS1L, ENSG00000211643, ENSG00000238242, AC034102.3, ENSG00000228485
